GO term: monoacylglycerol biosynthetic process
Species: Xenopus tropicalis
Database: Gene Ontology annotations
Description: The chemical reactions and pathways resulting in the formation of monoacylglycerol, any ester of glycerol in which any one of its hydroxyl groups has been acylated with a fatty acid, the other being non-esterified.
Identifier: GO:0006640
Synonyms: monoacylglycerol anabolism; monoacylglycerol biosynthesis; monoacylglycerol formation; monoacylglycerol synthesis; monoglyceride biosynthesis; monoglyceride biosynthetic process
Parent terms: is a monoacylglycerol metabolic process; is a acylglycerol biosynthetic process
Aspect: biological process
Evidence codes: ISS sequence or structural similarity

Genes annotated directly (2):
- dgat2 (diacylglycerol O-acyltransferase 2): acts upstream of or within, ISS
- mogat2 (monoacylglycerol O-acyltransferase 2, gene 1): acts upstream of or within, ISS
